# apoptotic signaling pathway

Organism: Mus musculus
Source: miEAA, miRPathDB GO Biological process mature

microRNAs (4):
- mmu-miR-331-3p
- mmu-miR-151-5p
- mmu-miR-1936
- mmu-miR-697
